Organism: Dictyostelium discoideum
Source: Gene Ontology annotations
Aspect: biological process
Evidence codes: IBA biological aspect of ancestor

Genes annotated directly (1):
- thyB (calmodulin-binding protein): involved in, IBA

GO term: dTMP salvage
Any process which produces dTMP, deoxyribosylthymine monophosphate (2'-deoxyribosylthymine 5'-phosphate) without de novo synthesis.
Identifier: GO:0036198
Parent terms: is a dTMP biosynthetic process; is a pyrimidine deoxyribonucleotide salvage
